# PRECLH

Organism: Homo sapiens
Source: Harmonizome dataset CCLE Cell Line Gene Expression Profiles
Set type: cell line
Association: gene-cell line associations by differential expression of gene across cell lines
Measurement: gene expression by microarray

cell line derived from prostate (Cancer Cell Line Encyclopedia)

High expression (824):
SH2D5, IGF2R, SNORA25, LAMC2, UGGT2, FKRP, TMEM192, SND1-IT1, ADM2, SLC7A1, PDIA3, ANKRD11, NPC1, SLC9A1, FAF2, TMEM87A, NR2E3, TNFRSF10B, SLC3A2, EMC1, ALDH1L2, SUSD6, SSC4D, PIEZO1, SLC2A9,
NSUN6, ANKLE2, RBM25, SLC22A15, MUS81, MGAT1, ITPRIP, SIL1, QSOX2, PABPC1L, LOC388692, ACIN1, MMP14, TNFRSF10A, SLC4A3, SLC38A1, SNHG3, FAM193B, EREG, SLC38A2, GIGYF1, EVC2, USP9Y, UGGT1, SNX24,
SRRM2, LOC146513, IWS1, UPP1, SLC2A6, EBLN2, ERVK13-1, HMGA1P4, PIGG, TMEM39A, RFT1, DNAJC16, LSMEM1, SESN2, LAMB3, ZNF419, EDNRA, ADAM17, ZNF839, TMEM41B, CLHC1, LAMA1, CDH3, DNAJB14, FNIP1,
TMX3, TRIM25, ICAM1, SLC7A5, FN1, SCAP, PLCH2, CCDC134, NCLN, REEP4, CCNL1, LMTK2, LOC145474, MBL1P, HBEGF, ASB1, ZSWIM8, DLG4, SLC75A1, PWWP2B, ARVCF, ZNF513, WDFY2, REST, HSP90B1,
DRC5, FAT2, EXT2, TVP23C, MIR22HG, SRP19, SNORD104, MIA2, CDCP1, INTS1, HNRNPA2B1, CCDC93, C5orf63, PLK3, GPR107, PICK1, IZUMO1, IQGAP1, KLHL40, NRP1, KIDINS220, TJAP1, IFNE, BLZF1, CYP11B2,
SLC30A1, ZNF274, NCBP3, ACSL3, KLHL10, SRMS, SLC43A2, ZFYVE27, WSB1, CCNT1, PCNT, TPBG, RDH11, RSRC2, G0S2, ANKS3, ZGLP1, RNF149, LOC100128374, CLSTN1, PEX11G, KRT19P2, LINC02878, IL1A, COL16A1,
SPACA4, ESYT1, INO80D, LRRC8D, NPFF, IL33R, COL17A1, ADAM8, ENOSF1, IL4R, CLK1, CLCN6, DDRGK1, AOC4P, CERS5, DHRS7B, MOGS, FUT1, LRIG2, RBM39, ARGLU1, ZNF311, TMEM43, TSC1, CAMSAP2,
VEGFA, TRAPPC14, ZNF598, TLCD3A, B4GALT7, PPP1R15A, CDX4, GPR22, PIGO, TMEM40, LAMP3, SEC63, ZNF587, TTTY14, LOC100506124, TRIM56, JMJD1C, EPHA2, HSPA13, C3orf22, ZC3H11A, THSD4, LINC02716, NYX, EPHA1,
MAN2C1, RTTN, ROBO3, PER1, SREK1, AVP, IQSEC3, YJU2B, TMEM128, PDCD1, APOA4, GDF2, ATP10D, MIGA2, GLG1, RHOT2, MIR29C, CLCN7, SLC9A6, ECE1, BDP1, AGPAT4-IT1, FBN2, FBXO31, RBM6,
SRSF4, FADS3, ATP2B1, FNBP4, TTC17, OGA, SLC26A6, DNAAF9, IGFALS, PLEKHG5, RBM12B-AS1, CXCL2, LINC00851, CSF2, GANAB, OGT, AFF4, MRC2, MBD1, XYLT2, SMG5, SLC4A7, CLCN3, STOML1, IFNA6,
MST1R, LCAT, TYRO3P, DCUN1D4, SELENOI, GRM4, CDRT15L2, DUOXA2, EGR1, CES1P1, KMT2A, APLP2, PRRC2A, PCDHGA11, PXDN, SLC7A11, NACC1, EVI5L, PSORS1C1, FBLIM1, ARRDC1-AS1, TMED9, ZNF783, ATG9A, AKAP10,
SGPL1, NFE2L1, TPSD1, FICD, CATSPER2, MAN2A1, RTEL1, HMGXB3, CAMP, GCNA, PISD, MFAP3, PCDHA10, SPATA6L, ADAMTS13, CCDC142, SLC35E2A, OBP2A, FASN, GMEB2, RBM27, DELE1, LRRFIP1, CSRNP2, RTEL1-TNFRSF6B,
A1BG-AS1, CYP27B1, STT3A, SH3TC1, CIRBP, ASAP1-IT1, LEMD2, SDC4, CRYGS, TMBIM6, PLXNA2, SLC30A7, TMEM209, YTHDC1, AKAP17A, TARDBP, CYP2A7, SH3BP2, PCNX3, LOC100507534, HOTAIRM1, FHIP2B, MT4, CLINT1, RNF145,
ZNF767P, SPTLC1, VRTN, TNFRSF12A, LIPG, CMTR1, SACK1B, FCHSD1, LHB, NKTR, PCNX2, AGO3, RHBDF2, HACL2, ADGRE2, MIDN, SKI, LIF, MAST4, LHX5, NOS2, ATP6AP2, PTGS2, SNHG12, KCNT2,
WDFY3, PILRB, ITGA3, ROR2, MPPED1, TRPC5, MOBP, SAMD4B, STC2, FUT5, SEMA6C, RELT, HTR6, AMMECR1L, MOGAT2, GABBR1, SON, RBM5, TMED1, TUBE1, AXIN1, PKD1, PIGL, RASIP1, PCDH1,
PANX1, APP, GGCX, PNCK, RBBP8NL, ZNF300P1, FAR1, ERFE, SELENOS, DHX58, RHPN1, CEP170B, IL6, HOOK2, MUL1, APOL2, E4F1, AASDH, GJC2, PPP1R12C, CPSF4, SENP3, ATAD3B, ATAD1, WDR36,
RSRP1, DGKQ, ABCC10, PLXNA1, USP40, WDR6, BTN2A1, PLA2G4F, SCUBE1, HIP1R, RCE1, MSS51, KLF16, FAM135A, CTH, ITPR3, NBR2, MICAL2, RPN1, TMEM132A, KDM4C, SLC15A4, DSG2, TMEM129, TRIB3,
SNHG8, MEAK7, VEZT, LOC100127974, RAB3GAP1, LEMD3, CHTF18, TRARG1, LINC00342, EPN1, SLC12A4, GPR153, CCDC18, ALS2CL, LINC00479, REV1, PRKY, LMAN2, ZNF212, DOCK6, C1RL, TRAV30, CLTCL1, PAGE5, KLK9,
MYOG, PCK2, NOTCH2, LENG8, OTUD3, LOC100506526, CIITA, SLC20A1, SLC66A1, ATF6, DMTF1, CLDN7, ZNF707, CLDN12, NFXL1, GRK1, NHSL1, POLR1HASP, TPTE2P6, LINC02693, CHD9, TSPAN14, SPHK1, SH3BP1, TLR2,
BTBD7, LOC100129917, LAMB1, CDK10, NXNL1, LINC00474, STAT2, PPRC1, PNISR, FLNB, NEURL4, FYRD1, ADNP2, TRIM17, CLUHP3, HHLA1, BAZ2B, RSPO4, NR6A1, GPR87, TAF1D, AGTRAP, CNNM4, NPFFR1, IRF7,
GNRH1, IER3, DNAJC1, ZBTB43, ERLIN2, TMEM33, EOGT, GHRLOS, LOC283335, TELO2, NAGS, PRKAG3, MCOLN3, SLC25A28, LTN1, CCNL2, PI16, PRKAB2, CDH4, SFXN5, GADD45A, RHBDD3, SLC33A1, SMG1, ZMYND15,
TPCN1, SLC38A5, A4GALT, LRP10, PDCD11, PARP12, TANC2, PDIA6, GIPR, MAP3K10, CACNG3, M6PR, C20orf144, GALP, LOC91450, KIR3DL2, D2HGDH, DHCR24, TCF25, EVC, HYOU1, C3, TMEM154, EXTL3, FLNB-AS1,
ACER3, EWSR1, BMPR1B, MESD, STK11IP, CDH22, LUZP1, ALG2, SLC23A3, FKBP10, RER1, NAT9, IGLV1-40, ZNF561, SLC31A1, CLK4, JAG1, USP36, KLHL36, NOP56, CABP4, SLC20A2, SNHG10, BDKRB2, CDKN2A-AS1,
RBCK1, SIPA1L1, SLC35F6, CLASP1, DIAPH1, MAMDC4, RABGAP1, SNORA61, AP5Z1, SLF2, NTNG1, ZNF37BP, TMEM184C, ADTRP, RGL3, ASAP2, CEP83, PRSS53, ZFC3H1, UIMC1, TMEM42, TYK2, MDFI, CEP164, GABPB1-IT1,
TSPYL2, MYL10, NEO1, IGFN1, PIGA, N4BP2L2, BFAR, PPP4R1, TAF1C, PTDSS2, DCDC2B, SNAPC4, FZD6, EXOG, TRPV1, CANX, SYTL1, ATP2A2, KHDC4, GHRH, NEMP1, INTS6, MTOR, COQ8B, XAF1,
FNDC8, MAFG, FAM53C, CHST3, PTGER1, TAPBP, PIGQ, IL27RA, EGFR, PTK7, LOC100130987, TAF15, SLC35F2, SLC16A8, IL18R1, EPN2, IL17F, ADCY3, NLRP1, SLC60A2, TMEM151A, HIVEP1, PIK3C2G, SLC25A34, GOLGA4,
DNAJB11, FCGR3B, SUMO4, CLCN1, DCAF4L1, SGMS2, ABL2, DCBLD2, TCAP, MAPK8IP3, GAPVD1, FLYWCH1, MRGPRG-AS1, LAMB2, SPG11, LRPAP1, CSNK1G3, TMEM51, DVL1, ZCCHC8, DAPP1, CD274, ZMPSTE24, HAP1, DDIT3,
NLRP10, ITGAV, TGOLN2, SLC35H1, ATXN2L, CCNJL, KCTD19, TLCD3B, TSLP, HMCN2, KCND3, POLN, NDOR1, BTN2A2, ADAMTS6, KTN1, POGLUT1, E2F7, ROM1, TNF, CWH43, SPMIP9, MFSD6L, SREBF1, SYT8,
LINC00482, COLGALT1, TBC1D29P, PROSER3, OR1Q1, PIK3R4, ZNF562, ZNF222, CCDC186, PKN3, GRN, TRIM61, SCRIB, ZNF609, LINC00475, GOLGA3, SH3RF2, PLAC8L1, NECTIN1, GLB1, SPTBN1, SEMA3C, PCDH12, VEGFC, PNPT1,
PNLIPRP3, TM6SF1, ZC3H12C, SMPDL3B, PRKACG, B3GNT8, INVS, DDX31, NISCH, COL4A6, GLT8D2, HSPB9, WDR11, SETX, LINGO2, MFSD8, ZC3H7B, UBE4A, TRPC1, IGHMBP2, KMT5C, TMEM88, GPATCH2, TMEM161A, PRNP,
PCNX1, ATAD3C, CXCL1, IL34, WTIP, SSR1, TMEM120B, RRN3P3, ESPNL, WDR90, GPCPD1, GRM1, CEPT1, CLASRP, BTAF1, SLC25A2, TRPM7, PRRC2C, ZNF638, FAM228A, SLC39A13, MACF1, POLL, TPSAB1, ANO9,
TOR1B, DNAJB9, CHD2, BANP, ZRANB2-AS1, ZNF662, ATP13A2, NKAPL, GLB1L, ELL, ASMTL-AS1, CHST8, PRSS8, RHBDD1, FHOD3, FAT1, NT5C, TUBGCP6, MIR3682, PLEKHN1, GAA, POMT2, CACNB1, UCP3, SNORA72,
DGKZ, ARHGEF37, LRRC8A, PLAT, TRIM39, BNC1, SCAMP2, MARVELD3, ZBTB49, FATE1, IQCF6, DNAJC10, CACHD1, FGF8, HEATR5B, HSF4, MFSD2A, ERMAP, TAS2R4, SLC39A7, SHANK1, MYO1B, FAM99B, CREB5

Low expression (957):
PPP2R1A, PCBP1, ERI3, PET100, CFL1, PPM1D, AHSA1, LOC100652931, COX7B, CHRNA9, DNAJB1, COX6B1, KRTAP3-1, PSMB2, SRCIN1, NDUFA2, KBTBD4, CCR5, ZNF174, VMA22, TRIAP1, RPL38, TOMM6, DRG1, PSMC4,
IFT52, SNRPD2, DNAJA1, LOC100289098, RTL9, CCR2, MPND, EHMT2, LOC100507250, MOSPD3, MYPOP, OAZ2, PDCD2, SAXO1, TRMT9B, NDUFB3, LAGE3, DYNLRB1, IFT70A, ADGRE1, UBE2D4, TSACC, SACS-AS1, DENND2C, GLIS1,
NHEJ1, RAVER1, MAZ, BPNT1, ENDOG, SFTPD, UQCRB, POP7, CNBD2, AP2M1, OR6W1P, TSNARE1, GYPB, PSMD4, MLF2, PTPN7, EIF4A3, USP5, FAM89B, UBE2NL, PCP4L1, MAPRE1, ELAVL1, RAB1B, TRMT10C,
TCP1, LAMTOR5, PPP2R5D, FAM217B, COG7, PSMB1, CIAO2A, CISD3, FADD, PSMD10, ANKRD13C-DT, SDHD, C1D, FCF1, ASB14, RIT2, GEMIN6, NDUFA5, FLG2, BANF1, CSNK2B, HOXC12, EID2, LINC02961, CDK5,
PDXP, NTHL1, CAPNS1, ANAPC15, HSPA1L, COPZ1, BTBD2, ATP8B4, GATD3, VTA1, ZC3H12B, LOC100287896, YWHAE, VTI1B, PSMA2, UBL4A, ATG10, RPS11, LSM3, MSRB1, COPS4, PCIF1, MAGOH, BPGM, GRPR,
TAF6L, ATP5F1C, CCDC124, DLX2, DLAT, THAP11, ARPC5, HSPA8, BLOC1S1, UQCR10, LOC100506731, PKD1L1, FAM32A, ARL5A, AQP11, TMEM196, E2F2, UBE2L3, PSMB3, HMG20B, NDRG3, ITM2A, ELSPBP1, ACADSB, MBLAC2,
HSDL2, CBX3, TRAV20, LOC100505851, RNF122, SLAMF6, SCP2, PDCL, PRPH, UBC, GET3, CBLL1, ZMYM3, COX6C, OR10A5, TBCC, LEKR1, ZNF575, POLR2E, POLR2K, WDR70, VCF1, TRAPPC1, CRIPT, LSM5,
LYRM1, MRPL19, CLP1, CACYBP, RITA1, RPUSD2, PPP1CA, LOC441025, PKM, VDAC3, ADSS2, SSX1, LOC100287576, CYB5B, CNBP, CCNB3, CILK1, DCN, GLO1, BBOF1, UTP18, PET117, STEEP1, DRC9, ZFYVE21,
MRPL48, BHMT, SNAP29, CNTN5, LNP1, MRPL49, NCBP2, DOCK3, EIF3H, CATSPER1, SUPT4H1, PPIL1, TRMT112, UFC1, VRK3, STK38, HIRA, SEC14L5, UBE2R2, PTRHD1, RPA2, COX20, CYP4Z2P, TRIM24, COMMD9,
TBCE, HEXIM2, GLRX5, SPACA9, CEACAM6, PEX11B, ANKAR, CDC42, KIAA0825, LRRC32, LOC100507389, MRPL14, COA3, ULK4, MLX, PRLHR, COL6A3, VIPAS39, NXT2, NIPSNAP2, TCEANC2, NSF, LMNB1, THTPA, TRMT2B,
LOC100505718, FAM220A, DHPS, RAP1A, NABP2, CEP20, RANBP3L, QRFPR, PFDN5, MRPL2, TSIX, STRA13, SAMM50, APOBEC4, HLA-F-AS1, FOLR1, SKA2, RTF2, ZCCHC12, COMMD2, SNX3, LAIR2, ILK, ANKRD16, H2BC14,
NDUFB5, ZCRB1, ATP5MC2, ATP6V1A, GPX4, CNGB3, NACA, COPS2, ARL2, MST1L, ILF2, CFLAR-AS1, ABHD17B, ARLN, PARP16, ALAD, COXFA4, ACOX1, ZBTB12, HTATSF1, LINC00320, MED20, COX7C, GDA, METTL26,
AGBL5, SUCLG1, NAPA, RPL10L, NSL1, MC4R, POLR2I, PMVK, ADISSP, TCN1, TRIR, LOC100507156, SF3A2, RASSF5, CETN2, BLOC1S4, HIGD1A, TM4SF4, ZNF652, AMZ2P1, ELOB, STIP1, USP39, PSMA6, XRCC5,
RPL36, LOC113230, GABARAP, ABCC9, SF3B5, DAAM2, C1orf198, UNG, HNRNPUL1, DIS3L, PTPN9, UGP2, DBP, TIMCC, STAU2, PAK4, PDE1C, TAF1L, ATP23, ASPSCR1, DAZAP2, COX14, IDH3G, MORC2-AS1, LOC440704,
KRABD2, SF3A1, POLR2G, MYH8, COPE, MZT2B, EIF3K, CASTOR1, MAF1, PRPS1, NOA1, CAT, ERCC2, TCFL5, STAG3, STRAP, APOO, C12orf42, NDUFAF6, EEIG2, NSDHL, SUMO1, LOC100506730, TRAJ41, DLEU1,
SNRPF, SVBP, RBM42, GABRG1, COX11, PTOV1, ANAPC13, DBR1, GCNT4, SYTL5, OPN5, MDH1, DUT, CALCR, RABIF, NAA11, WFDC3, LRRC28, VAMP7, RPL22, SOCS5, PRUNE1, HPS3, ADI1, SERGEF,
KALRN, MTCH2, PRKG1, MALSU1, KRTAP4-12, RBM12, GID4, DNAI7, TADA1, UBE2N, SUMO3, BCKDK, MEIG1, EIF4E2, MRPL18, GNPAT, PDHB, PPP6C, LSM10, H2BC5, MEP1B, WDR89, LINC00324, LOC100505474, TAAR2,
ATP10A, TOMM5, MAIP1, PSMA1, HINT3, YLPM1, CEP19, EIF4EBP2, PSG3, SOD1, TIPE2, DDC, NFATC3, PANK1, NDUFB2, BTN1A1, CITED2, GPI, ZNF706, TPGS2, RHNO1, ZSCAN4, MPC1, RNF187, AAR2,
ATP5PF, C2CD3, SNX4, HNRNPA0, PSMC2, ZNF416, PPP4C, TMEM170B, PSMA3, PPP2R5C, NECAB1, MRPL3, CATSPERE, ZNF2, GATC, TRHR, MRPL4, PMCHL1, FBXW11, DENND1A, GSR, UBL7, RAP2A, INTS4P1, RSPH14,
ISCA1, PSMB4, CSTF1, PRKG2, CRYGD, KCTD21, VPS72, ATP5ME, STN1, NDUFS6, PLK1, COX8C, CDC34, IMP3, ATF7, GPN1, KARS1, CREBL2, RTRAF, COPS6, UBAP2L, FRG2C, UBE2D1, ATP5MJ, BNC2,
RAB11A, HADH, ZNF689, SEM1, ZNF668, ATP5PO, RNF113A, RARB, MICU1, ADIPOR1, MPC2, GON7, LOC100499489, LOC339352, PPA1, CAPRIN1, MFAP1, MRPL45, LYPLAL1, SPC25, STKLD1, TSLIG1, SUB1, CDK4, GTF3A,
VENTXP1, SLC25A51, OPA1, MS4A14, POLR2F, COP1, NDUFB11, CAPZB, OCA2, GAPDH, PPP1CC, COMMD8, PFDN4, UBD, SLC25A45, ABCD3, LONP2, ZNF503-AS2, RFK, CCT5, SF3B6, HDAC8, CYSLTR1, RBM45, GCSAM,
RPL14, ST13, NFYB, SMARCE1, SF3B4, CCDC34, MRPL30, PCBP2, DDX19A, PYDC1, UROS, LLPH, PLA2G2A, FDXACB1, MYOC, DPY30, MED21, ACTR6, CCR8, INSM1, RAD51D, CERK, TTC9C, ADAD1, UTP23,
TMEM71, SAP18, ECHS1, MRPL44, MRPL50, KCTD20, ETFA, R3HDM2, ATP5MC3, RPL15, MIEN1, DCXR, POLR3GL, DDB1, ANKRD46, ARNT, PNO1, ZBTB6, LOC100130331, PRPS2, AKT1S1, HDIP1, PIK3C2B, MC5R, UBE2V2,
CCN3, DCTN1, ABT1, TTC9, ALDOA, HSBP1, ASF1B, DEDD2, SCRN3, WWP1, CXorf58, DAZL, SYCP3, EXOC5, ENY2, RPS27L, DKFZp451B082, TREML1, NANP, TERB1, TAAR1, STX5, VPS35, ABHD14A, KCNJ3,
MMP16, H3-3B, OVGP1, DCAF13, KRTAP1-5, OAZ1, PIP5K1B, ATG4C, ELP4, TMEM70, GAP43, SUCLA2, GTF3C4, DNAJC9-AS1, MAN1C1, LHFPL5, NDUFA8, GAPT, PMF1, RPL37A, H1-2, EEFSEC, URI1, PEX19, SDHC,
FXYD4, OSGIN2, ARF3, ASB8, SNCAIP, TALDO1, PMCHL2, CDKN2D, FAM222B, LINC02915, CCT4, TUBA1B, EFNA3, SNHG6, GPATCH11, SAMD1, MOCS3, PGK1, C9orf78, PDE7B, KIR2DL4, AMOT, POLR1F, CUL3, ETFBKMT,
EIF3G, PDE6D, DYNLL1, FXYD1, ERAL1, BCOR, KIR2DL3, TIPE1, ZNF184, POTEKP, NUBP2, CCT2, BBOX1, FLOT1, KIF9, OR2L2, FLJ38379, PSMF1, COA6, CABLES1, GTF2A2, DCTN3, HEPH, HS1BP3, MORF4L1,
RSPH1, LIN52, ZNF490, OTOGL, TFF2, ST6GAL2, TOMM7, DNAL1, COPRS, ATP5F1D, SNRPD3, TP53RK, SRP14, MAML2, CLEC2B, MRPL38, COX7A2, RHOA, MDH2, SAE1, PPP1R7, PPP1R11, AADACL2, ANKRD53, RTN4IP1,
PHOSPHO1, ZMAT2, TUBB, CIZ1, KRTAP19-3, GDI2, KCNS2, EIF2AK1, WBP2, NDUFA3, NDUFA12, DNAJC21, AIP, FHL5, PARK7, UBA1, B3GALT2, KEAP1, PHAF1, BTF3, SCML2, RARG, RPL8, PDHA1, LOC283887,
ACADM, GTF2I, C15orf61, ZBTB41, ZNF394, GZMA, DTWD2, TUBB4B, DFFB, BTF3L4, FEZF2, ALDH6A1, NDUFB1, SLC6A6, AMBN, XPNPEP3, PDE5A, PTGES3, TLX3, CHMP4B, LOC100506713, KLHDC3, TRPM8, C9orf43, TRPC3,
PRPSAP1, MZT1, EID1, COMMD10, TYMS, UQCR11, PPP1R3D, COX7A2L, TPX2, PSMA5, SFT2D3, PIN1, TFDP2, TMEM143, NAA50, ZBTB3, PHB2, H4C5, CHTF8, GNG4, YWHAZ, BBLN, CMPK1, MRPL23, ZNF781,
SMAP2, TRMT1L, MMP27, IRF8, DLGAP5, ATXN10, H3C2, MS4A1, AP5M1, RDM1, FAM43A, CDC123, SLC13A1, ATG5, ADO, TAF9B, ANKRD34C, DCTPP1, DPH3P1, OSGEPL1, CBX2, OST4, FKBPL, BCL7C, PPME1,
IL12B, HILPDA, CYSLTR2, EIF3I, LRRC39, SNRPD1, SAGE1, THAP4, RASGEF1B, C2orf76, NPY6RP, MLIP, PVRIG, POMP, TOMM70, LAMTOR2, ATP5MF, POLE3, KBTBD6, STARD6, H2BC12, VBP1, H2BC7, DBI, SPHAR,
AKR7A2, LYSMD1, LYRM4, SMARCD2, C20orf203, DIP2C-AS1, STMP1, PABIR1, GTF2B, ZNF480, SNAP47, LRRC75A, DMAC2L, QTGAL, SKIDA1, TERF2, RPA1, STARD7, BRDT, CENPL, LATS1, ARRB1, TMEM31, TAS2R16, GAB4,
TXNL1, TECTB, DTD2, CHCHD3, FASTKD5, MRM2, FIZ1, LIN28A, RAET1E, KAT5, PRR12, CWC15, NELFCD, GLIS3-AS1, PARS2, LOC148413, SLC8A3, PAPOLA, H2BC21, GET1, UBL3, METTL21EP, PCDHB8, IMPG2, THOC7,
MSH2, SACK1D, CRNKL1, RNGTT, HCG4B, MOCS2, NXPE1, UFD1, ZIC3, PRORP, TMEM230, SALL3, SLC17A4, NDUFAB1, LINC01816, UPP2, CSF2RB, MS4A12, STOX1, C3orf38, PEBP1, ZSCAN22, ARRB2, CUL4B, FN3KRP,
NDUFA11, CCR7, PIP4K2B, RTCB, TRAV24, TSLIG3C, H1-6, ST6GALNAC1, RSRC1, PPP1CB, TRAPPC2L, CD53, TAS2R7, ABCA4, KRTAP11-1, PSMA4, MYL6, PXT1, DNAAF10, PTCH1, DDX3X, TIMM17A, C17orf100, PCGF1, SKIC8,
YTHDF3, TGM6, LOC100506922, PLEK, SHKBP1, SMIM29, LRRC17
